# LU-165

Organism: Homo sapiens
Source: Harmonizome dataset COSMIC Cell Line Gene Mutation Profiles
Set type: cell line
Association: gene-cell line associations by mutation of gene in cell line
Measurement: gene mutation by data aggregation

A immortal human cell line cell that has the characteristics: Producing high level of anti-diuretic hormone. (Cell Line Ontology, CLO_0050069)

Genes (778):
HHIPL1 TMEM214 SLC35A4 MYO9A RSPH4A CUBN SPTBN1 EMILIN1 IFI30 ZNF334 OR6F1 PAX4 MRPL21 HHLA1 ANKRD11 KRABD3 CCDC158 MEGF10 COL12A1 EXPH5 OR5W2 CEP41 TMEM18 SIGLEC8 FIGNL1
GALNT6 TPD52L2 MUC5B RGS3 EXO1 PTPRS CARMIL2 ARFGEF3 EPB41L1 DMD CUL3 OR13C2 SLC26A4 TOMM70 CNTN2 TRIM64C PCDHA6 LRP2 TPO DNAH8 STX1A CTU2 CFAP44 KAT14 SYT14
METTL8 WNT16 LGI3 PLEC RPS6KB1 CRACD ZNF493 COL4A2-AS2 ITGA7 ARHGAP45 CA7 DNAH11 GPR148 AFG1L PSMA3 NR4A2 DRC1 PHRF1 KIT SPOP CFHR4 ZNF827 SNAPC4 FZD8 EXOC6
AHNAK2 CDK14 SAMD15 FAT2 MEP1A ZFYVE16 CDC14A CYLC2 EPS8L3 OR8K3 PTPRN RNF17 BRCA1 SYTL2 COL27A1 DNAJC6 ALDH1L2 GPR179 COPZ2 SEC24B GLIS1 CLVS2 CSMD3 EEA1 KRT74
OR51G1 STXBP5L SIDT1 FUCA1 SYCP1 GJB2 FCRL3 DGKA TRIM11 MRPS2 MYO7B DHX29 DTX3L CEP192 KLF17 ABCB8 TTC23 TRPC4 BOD1L1 UROC1 CACNA1G POTED ATP10B EXD2 ADAM21
SLC4A11 KANK2 SF3B1 HNRNPL LRFN5 PRRC2A CCDC112 RGL3 CYP1A1 KIF16B MYH1 SMYD5 PCK1 FRMD8 CPEB4 DGKI DSCR4 SI ANKZF1 GZMA LRRC4 TCF19 SNRPN AK8 HOXB1
PRR3 TSHR GRIK5 PTPRU POLR3B MTHFD1 CSNK1A1 ADRB2 IBTK BAZ2B ASTN2 PUM1 TSTD2 BPNT2 FCGR3A ZNF345 ABCC2 COL9A3 ANKEF1 LINGO3 NAV2 ARRDC4 SDC3 GPR171 DOCK7
ZCWPW2 STK10 HTRA4 KIF1B RIC1 ZNF860 COL5A3 KLHDC7B GLG1 FBXW5 PPP2R1B NUTM2G CDKN2C SUOX OR51J1 BHMT2 ZNF132 CDH20 OR6C74 PJA2 SLCO1B3 RYR3 PLCB2 SNIP1 MTCH2
GCNA DHX58 FPGT NOD2 CNTNAP5 CCNL2 BDP1 H2AC17 B3GALT1 PKHD1L1 HOXA9 HTT CHD5 MTFR2 ACTL8 LIPE CHAF1A EPHA2 TMPRSS2 IZUMO1R GNPDA1 WEE2 VAX2 CAPN1 PRDM7
PFKL TC2N HERC2 RNF151 ETV3 PSAPL1 ZFYVE26 PPP1R26 CDKL3 OR5D13 PML EYS TRIM73 PDGFRA ZMYND8 KMT2D LILRB2 GUCY1B1 MALT1 PACS2 TTN GPER1 ALDH16A1 OR1G1 SMCHD1
ANK2 MORN4 SEMG2 TBL1X KCNK9 TNXB MRPL48 HRNR MAPRE3 HTR5A CSGALNACT2 PPEF2 CXXC5 NOC4L OR6K2 ASPM AK9 NUFIP2 CCSER2 TH GCLC DSG1 TRIM46 RGS22 PSD4
NCF2 ZSCAN25 TRIM64B CA14 INSL4 ADI1 SPTLC3 OR2M5 SDK2 WASHC5 KDR ACOT8 MEGF11 EXOSC2 NELL2 LHX9 KLK5 HAPLN1 NMNAT1 ACACB HELT BRINP2 KNTC1 EP300 ITGB2
SETD2 CRIPAK HERC5 LGR6 RB1 SLC6A2 KRT38 SHROOM3 ARHGAP5 SP7 BAG6 DCAF13 PELI2 CD163 KRTAP10-2 NPLOC4 HARBI1 CAGE1 WNT2 TBC1D8 YTHDC2 VEGFA ARHGEF40 CPT1A GOLGA6L2
ARID4A MYT1 AKAP9 TBC1D4 NCOA6 MSH6 ACADL OLIG3 FTMT CASP8AP2 PCSK2 SEC24A TPCN2 ABCB10 ACADM PELO ZNF628 WDR62 PPP6C RASGEF1C EPB41L4A CD3E ATP7B ZCCHC8 ABCC3
NLRP2 OR5D18 OR5I1 DENND1A PCDH7 UBR5 NOX5 ORC1 BTBD8 EPB41L2 MME EVI2B PALS1 SMARCAL1 NUP160 STXBP2 MEIS1 ART4 NUP153 TLX2 TRA2B IFT54 SIRT7 WBP2 MUC16
RLF EIF4G2 MAP9 FOXA1 SEMA6B ACSL6 KAT2B BLTP1 AEN TGM3 FCRL5 PNPLA1 NBPF10 PLXNA1 NCAM2 ACE2 SLC47A1 SH3RF2 HSPB3 WNK4 CHURC1 CUL4A OR4F15 SLC6A5 ZNF385D
PECR CELSR2 LRRC8C FBP2 CDH19 TP53 SH3TC1 CFI PIGB PROX1 ZNF208 GNPTAB LRIT3 UBR4 LRRCC1 FBXO28 LRRN1 ACSF3 MX1 CDH9 SLIT1 WRAP73 BOC PRKACG SIAH1
CCDC152 SKI COL6A2 OC90 TXNDC2 PRR25 TRIM6-TRIM34 VWF TRRAP TAF1L PALM2AKAP2 PHF21B CAVIN4 CCP110 ADAMTS6 PTPRH TRIM34 IDH3A CACNA1S MYSM1 STAT1 DDX49 ASPHD1 HEPACAM2 RAB9B
CBL ITPR2 CNGA1 NAMPT OTOGL PHKG1 KPNA7 MTUS2 ASCC3 CST9LP1 PSG6 IDE GAK TUBG2 MEGF9 ATP10D DMXL1 DUXA COL22A1 ZNF195 MAPK8IP3 AP2A2 TMPRSS11F TLR10 OR13G1
MED13 DYSF CARD11 NWD1 LPP VNN2 COL4A1 H2AC25 FAM234A PHKG2 OR10A5 EPHA8 ATP6V0A2 OR2W1 THAP6 TRPC6 PCDHB16 OSBPL3 PCNX3 ENTREP2 KRABD5 TRAFD1 NIN MYRIP RAD50
NUMA1 TAS1R3 TRPM2 ONECUT2 TBC1D1 ENPP1 ZNF782 COQ8A RERE SPDYE3 CDH22 ABHD4 SLC25A36 TRHDE WNT9B MYO5C ASPHD2 SKIC3 AFG3L2 TRIP10 SNX29 KRTAP5-10 ANKMY1 ADGRB2 RNASE10
MMRN1 PIK3CG PKN1 COL11A1 DNPEP ZNF696 NMRAL1 CRNKL1 FFAR1 CNN1 PCMTD1 RGPD3 NIBAN1 ARSF SLC6A11 SOBP FANCA OTOA OR7D2 EPHX2 CORIN CAPN5 BCLAF1 PAPSS1 SERPINA7
GRID2 WDR36 USP29 TMEM184C MARS1 IQGAP2 SULT6B1 DTX4 TCN2 DOCK9 DTNBP1 ERCC6L2 ITPKC SLCO4A1 PARP10 LMO7 LRP8 HOXA5 DNAH17 IL11RA ZNF396 ZNF419 POMT1 RC3H1 CIT
ACAD10 ENDOD1 ATAD3A IZUMO3 POR AKR1A1 NQO2 LCE1F ELAPOR2 NEB KNG1 NKG7 ATP2B4 FANCM HNRNPA2B1 CLEC12B LAMB1 USP1 RANBP6 SLC27A6 FAM149A PLXND1 SLC25A24 CABP4 KCNG4
IZUMO2 GNRHR UNC13A BTN3A3 NFE2L3 OR8D4 NFX1 RASA3 BRD10 SLC67A2 DNAJB2 TREM1 PRKAR1B TRPC4AP ZNF788P DSEL QSER1 RAX2 GP6 SCN1A KIR3DL2 FRG2C CHRDL1 PCDHA3 PCDHB5
ADAMTS7 GRIA1 TMEM74 NOX3 SYT11 CCDC27 TSHZ2 FAM120C PRIM2 FCRLB ALDH3B2 RUFY2 RETSAT HYDIN PAFAH1B2 GCC1 KANK1 MUC19 FLOT1 VWA5A TNPO1 AQP10 ACOT12 ZNF705G PNLIPRP1
MYOF ZNF528 NDUFA2 XRRA1 MUC5AC ADAM18 POLD3 CCM2 GLYAT PCDHA7 BRWD1 FASN TMTC4 KIR3DL1 NMUR1 RGL2 ZNF680 PRMT2 CERCAM IGFBP5 SYNE2 CD44 IQCF6 NCR2 CARS2
HPS5 DOP1A KATNIP SLC26A11 SSH3 NLRP7 IGSF3 RYR2 DBH CTSK RCC1L ALMS1 ELAVL2 DCBLD2 THSD4 TFPT TMPRSS11D NAT10 DAAM1 EFCAB5 PIGO FN1 CDH26 GTF3C1 HGFAC
HBS1L OTOG PPP6R2 SUN1 PNPLA8 PAMR1 FAM47C KIF21B MOGAT1 MYLK PCBP1 LAMC3 MMAA ADAMTS12 SYCP3 ADRA1A AXIN2 SOHLH1 ATP6V1B2 ADA HSF4 EML5 XCL1 SLC39A12 ACACA
UGT1A1 ALK LRRC37A2 SCARF1 NOTCH2NLA RRP1B VPS13D CEP350 GBP4 DNAH10 COG3 RASSF7 PTEN RAB11FIP1 GRN YY1AP1 MIER3 ANKFN1 PAX8 ZNF429 KDM4A TMEM156 SLC26A9 REEP3 SON
PKD1 STAG3 MSH4 EIF3M ZNF577 SHANK1 ANK3 TMEM168 SLC35E1 DTNA MUC4 NAPSB PHAX TMEM115 DOCK8 TMEM212 FOXC2 XKR3 DDX60 ZNF233 USP40 CSF3R BCAT2 MORC1 KLK2
TTC7B CHST4 TRIM52
